combined oxidative phosphorylation deficiency 50
Rattus norvegicus, Alliance of Genome Resources disease annotations

A combined oxidative phosphorylation deficiency that has material basis in homozygous or compound heterozygous mutation in the MRPS25 gene on chromosome 3p25.1.

Identifier: DOID:0112111
Synonyms: COXPD50
Parent terms: is a autosomal recessive disease; is a combined oxidative phosphorylation deficiency
Evidence codes: IEA electronic annotation

Associated genes (1):
- Mrps25 (mitochondrial ribosomal protein S25): implicated via orthology, IEA based on MRPS25 (Hsa)
